GO term: SUMO conjugating enzyme activity
Species: Rattus norvegicus
Database: Gene Ontology annotations
Description: Isoenergetic transfer of SUMO from one protein to another via the reaction X-SUMO + Y = Y-SUMO + X, where both the X-SUMO and Y-SUMO linkages are thioester bonds between the C-terminal amino acid of SUMO and a sulfhydryl side group of a cysteine residue.
Identifier: GO:0061656
Parent terms: is a SUMO transferase activity; is a ubiquitin-like protein conjugating enzyme activity
Aspect: molecular function
Evidence codes: IBA biological aspect of ancestor; ISO sequence orthology

Genes annotated directly (1):
- Ube2i (ubiquitin-conjugating enzyme E2I): enables, IBA; ISO
